GOBP_POSITIVE_REGULATION_OF_MYELOID_LEUKOCYTE_MEDIATED_IMMUNITY
Homo sapiens, MSigDB 2026.2.Hs, GO biological process

positive regulation of myeloid leukocyte mediated immunity

Exact source: GO:0002888

Members (16):
BTK, CD177, DDX1, DDX21, DHX36, F2RL1, HLA-E, ITGAM, ITGB2, MAVS, RIGI, SPI1, STAP1, STX4, TICAM1, TYROBP
